Organism: Mus musculus
Source: Gene Ontology annotations
Aspect: biological process
Evidence codes: IBA biological aspect of ancestor; IEA electronic annotation; IMP mutant phenotype; ISO sequence orthology; NAS non-traceable author statement

Genes annotated directly (12):
- Lrg1 (leucine-rich alpha-2-glycoprotein 1): acts upstream of or within, ISO
- Ajuba (ajuba LIM protein): acts upstream of or within, IMP PMID:15728191
- Itgb5 (integrin beta 5): involved in, NAS PMID:19693543
- Arhgap24 (Rho GTPase activating protein 24): acts upstream of or within, IMP PMID:21911940 | involved in, IBA
- Scnn1g (sodium channel, nonvoltage-gated 1 gamma): involved in, ISO
- Msx2 (msh homeobox 2): acts upstream of or within, IMP PMID:19769717
- Itgav (integrin alpha V): involved in, NAS PMID:19693543
- Scnn1b (sodium channel, nonvoltage-gated 1 beta): involved in, ISO
- Plet1 (placenta expressed transcript 1): involved in, IMP PMID:20130590; IBA
- Hbegf (heparin-binding EGF-like growth factor): involved in, IMP PMID:15923649
- Itga5 (integrin alpha 5 (fibronectin receptor alpha)): involved in, IEA
- Adam17 (a disintegrin and metallopeptidase domain 17): involved in, IEA

Genes annotated directly: involved in, IEA; ISO (4):
Col5a1, Wnt7a, Acvrl1, Mmp12

Complexes and other annotated entities (1):
- Integrin alphav-beta5 complex: involved in, NAS PMID:19693543

GO term: wound healing, spreading of epidermal cells
The migration of an epidermal cell along or through a wound gap that contributes to the reestablishment of a continuous epidermis.
Identifier: GO:0035313
Parent terms: is a wound healing, spreading of cells
